# Podocyte primary projection

Organism: Homo sapiens
Source: Enrichr library Jensen COMPARTMENTS
Set type: proteins located in a subcellular compartment
Resource: http://compartments.jensenlab.org/

Genes (9):
- DDN (dendrin)
- DPYSL2 (dihydropyrimidinase like 2)
- EHD3 (EH domain containing 3)
- MAPT (microtubule associated protein tau)
- NFASC (neurofascin)
- OLFML2A (olfactomedin like 2A)
- PLEKHH2 (pleckstrin homology, MyTH4 and FERM domain containing H2)
- SH2D4A (SH2 domain containing 4A)
- SYNPO (synaptopodin)
